Gene list: rDNA heterochromatin formation
Species: Homo sapiens
Database: Harmonizome dataset GO Biological Process Annotations 2025
Link: http://amigo.geneontology.org/amigo/term/GO:0000183
Set type: biological process
Association: gene-biological process associations from curated gene annotations
Measurement: association by literature curation

Genes (7):
BEND3 RRP8 SMARCA5 SUV39H1 BAZ2A SIRT2 SIRT1
